Organism: Homo sapiens
Source: RegNetwork

Targets (6):
H1-0, H2BC8, H3C1, H4C14, RAD51C, RAD51D

Regulator: RAD51B (RAD51 paralog B)
